Signaling by FGFR2 IIIa TM
Homo sapiens, miEAA, miRPathDB Reactome mature

microRNAs (1):
hsa-miR-7109-3p
